Organism: Homo sapiens
Source: Rat Genome Database disease ontology annotations
Evidence codes: IAGP association of genotype and phenotype

Genes annotated directly (1):
- SRSF1 (serine and arginine rich splicing factor 1): IAGP from OMIM; IAGP from ClinVar PMID:25741868

Disease: neurodevelopmental disorder with dysmorphic facies and behavioral abnormalities
An autosomal dominant intellectual developmental disorder that has material basis in heterozygous mutation in the SRSF1 gene on chromosome 17q22.
Identifier: DOID:0070513
Synonyms: NEDFBA
Parent terms: is a autosomal dominant intellectual developmental disorder
